Organism: Homo sapiens
Source: Harmonizome dataset Reactome Pathways 2024
Set type: pathway
Association: protein-pathway associations from curated pathways
Measurement: association by literature curation

Genes (23):
SERPINC1, PRCP, F2, PROS1, GP1BA, VWF, F9, A2M, F12, GP9, F11, F8, KLKB1, SERPINA5, C1QBP, F10, SERPINE2, KNG1, SERPIND1, SERPING1, GP1BB, PROC, GP5

Set: Intrinsic Pathway of Fibrin Clot Formation
Link: https://reactome.org/PathwayBrowser/#/R-HSA-140837
